Organism: Mus musculus
Source: miEAA, miRPathDB GO Molecular function mature

microRNAs (3):
- mmu-miR-3062-5p
- mmu-miR-323-3p
- mmu-miR-501-5p

microRNA set: oxidoreductase activity
